Organism: Homo sapiens
Source: CellMarker 2.0
Tissue: Undefined
Condition: normal

Marker genes (23):
- CD4 (CD4 molecule): company (PMID ); experiment (PMID 34844647); review (PMID 30324425)
- FOXP3 (forkhead box P3): experiment (PMID 33472060)
- CD40LG (CD40 ligand): reported as CD154; company (PMID )
- CD5 (CD5 molecule): company (PMID )
- CD45RO: company (PMID )
- CD3D (CD3 delta subunit of T-cell receptor complex): experiment (PMID 34587478)
- BTLA (B and T lymphocyte associated): reported as CD272; company (PMID )
- TNFRSF4 (TNF receptor superfamily member 4): reported as CD134; company (PMID )
- TNFRSF9 (TNF receptor superfamily member 9): reported as CD137; company (PMID )
- CD69 (CD69 molecule): company (PMID )
- CD7 (CD7 molecule): company (PMID )
- CD27 (CD27 molecule): company (PMID )
- CD45RA: company (PMID )
- TCRαβ: review (PMID 30324425)
- CD2 (CD2 molecule): company (PMID )
- CD3E (CD3 epsilon subunit of T-cell receptor complex): experiment (PMID 34587478)
- PDCD1 (programmed cell death 1): reported as PD-1; company (PMID )
- CD3: company (PMID ); experiment (PMID 34844647)
- CTLA4 (cytotoxic T-lymphocyte associated protein 4): company (PMID )
- IL2RA (interleukin 2 receptor subunit alpha): reported as CD25; company (PMID ); experiment (PMID 33472060)
- SELP (selectin P): reported as CD62; company (PMID )
- CD28 (CD28 molecule): company (PMID )
- IL7R (interleukin 7 receptor): reported as CD127; company (PMID ); experiment (PMID 32163201)

Cell type: CD4+ T cell, Undefined
Cell Ontology: CL:0000624
Papers: Investigating the aetiology of adverse events following HPV vaccination with systems vaccinology. Cellular and molecular life sciences : CMLS 2019 (PMID 30324425) | Single-Cell Transcriptomic Analysis. Comprehensive Physiology 2020 (PMID 32163201) | Human intestinal tissue-resident memory T cells comprise transcriptionally and functionally distinct subsets. Cell reports 2021 (PMID 33472060) | Single-cell analysis of COVID-19, sepsis, and HIV infection reveals hyperinflammatory and immunosuppressive signatures in monocytes. Cell reports 2021 (PMID 34587478) | treekoR: identifying cellular-to-phenotype associations by elucidating hierarchical relationships in high-dimensional cytometry data. Genome biology 2021 (PMID 34844647)
